Organism: Homo sapiens
Source: MSigDB 2026.2.Hs, GO biological process

Members (9):
ACVR1, KDR, NOTCH1, NRG1, PROX1, RBPJ, SMAD4, SOX17, SOX18

Gene list: GOBP_ENDOCARDIUM_DEVELOPMENT
endocardium development
Exact source: GO:0003157
